Organism: Mus musculus
Source: MSigDB 2026.2.Mm, GO biological process

Members (20):
Gnai2, Oprl1, Mgrn1, Pde3a, Oprm1, Pde4d, Crtc3, Pde4b, Atp2b4, Grk5, Grk2, Arrdc3, Agrp, a, Aplp1, Ptger3, Mrap2, Sstr4, Gm45837, Mrap

Gene set: GOBP_NEGATIVE_REGULATION_OF_ADENYLATE_CYCLASE_ACTIVATING_G_PROTEIN_COUPLED_RECEPTOR_SIGNALING_PATHWAY
negative regulation of adenylate cyclase-activating G protein-coupled receptor signaling pathway
Exact source: GO:0106072
